Organism: Caenorhabditis elegans
Source: Gene Ontology annotations
Aspect: biological process
Evidence codes: IEA electronic annotation

Genes annotated directly (1):
- hmt-1 (Heavy metal tolerance factor 1): involved in, IEA

GO term: heme transmembrane transport
The process in which heme, any compound of iron complexed in a porphyrin (tetrapyrrole) ring, is transported from one side of a membrane to the other by means of some agent such as a transporter or pore.
Identifier: GO:0035351
Synonyms: heme membrane transport
Parent terms: is a heme transport; is a iron ion transmembrane transport
